Organism: Schizosaccharomyces pombe
Source: Gene Ontology annotations
Aspect: molecular function
Evidence codes: IBA biological aspect of ancestor; IDA direct assay; IEA electronic annotation

Genes annotated directly (1):
- dcp2 (mRNA-decapping complex catalytic subunit Dcp2): enables, IEA; IBA

Complexes and other annotated entities (1):
- RNA decapping complex: enables, IDA PMID:27183195

GO term: 5'-(N(7)-methylguanosine 5'-triphospho)-[mRNA] hydrolase activity
Catalysis of the reaction: a 5'-end (N7-methyl 5'-triphosphoguanosine)-ribonucleoside in mRNA + H2O = a 5'-end phospho-ribonucleoside in mRNA + N7-methyl-GDP + H+.
Identifier: GO:0140933
Synonyms: m(7)GpppN-mRNA hydrolase activity
Parent terms: is a pyrophosphatase activity
